Organism: Homo sapiens
Source: Enrichr library PFOCR Pathways 2023
Set type: genes read from a pathway figure of a published paper
Resource: https://pfocr.wikipathways.org/

Genes (9):
AIP MTOR C2 MLKL RHEB TSC2 CDA CD4 AEBP2

Set: PMC7849651 F6
Study: PMC7849651
